Organism: Homo sapiens
Source: KEA3, PhosphoNetworks.rawKSI library
Content: substrates found on protein microarrays (PhosphoNetworks)

Substrates (39):
ABI2, ACTL6B, ANKRD1, ANKS1A, BMX, CDCA3, CHEK2, CSRP3, CTTN, DGCR8, E2F1, EIF4ENIF1, EXOSC3, FAM110D, GPBP1L1, LIG1, MAGEB6, MAPK1, MAPK8, MDM4, MLX, NDUFB4, NEIL1, PHAX, PINX1,
PLK1, PPP1R13L, PTBP1, RNF14, SNUPN, SSX2, TERF2IP, TFAM, UBXN1, UHMK1, XPO1, ZAP70, ZHX1, ZNF223

Kinase: CSNK1D (casein kinase 1 delta)
